Salivary duct cell, Salivary duct
Mus musculus, CellMarker 2.0

Papers: Quantitative clonal analysis and single cell transcriptomics reveal division kinetics, hierarchy and fate of oral epithelial progenitor cells. Cell stem cell 2019 (PMID 30472156)
Tissue: Salivary duct
Condition: normal

Marker genes (1):
- Krt7 (keratin 7): experiment (PMID 30472156)
